# precatalytic spliceosome

Organism: Schizosaccharomyces pombe
Source: Gene Ontology annotations
Aspect: cellular component
Evidence codes: IBA biological aspect of ancestor

A spliceosomal complex that is formed by the recruitment of a preassembled U5-containing tri-snRNP to the prespliceosome. Although all 5 snRNPs are present, the precatalytic spliceosome is catalytically inactive. The precatalytic spliceosome includes many proteins in addition to those found in the associated snRNPs.

Genes annotated directly: part of, IBA (21):
- snp27 (U4/U5/U6 small nuclear ribonucleoprotein complex subunit)
- smd2 (Sm snRNP core protein Smd2)
- sap145 (U2 snRNP-associated protein Sap145)
- lsm3 (U6 snRNP-associated protein Lsm3)
- prp31 (U4/U6-U5 snRNP complex subunit Prp31)
- snu13 (U3 snoRNP-associated protein Snu13)
- wbp4 (WW domain-binding protein 4)
- cwf29 (RNA-binding protein Cwf29)
- sap49 (U2 snRNP-associated RNA-binding protein Sap49)
- snu66 (U4/U5/U6 small nuclear ribonucleoprotein complex subunit Snu66)
- lsm8 (U6 snRNP-associated protein Lsm8)
- lsm2 (U6 snRNP-associated core protein)
- smd1 (Sm snRNP core protein Smd1)
- usp101 (U1 snRNP-associated protein Usp101)
- sme1 (Sm snRNP core protein Sme1)
- rna4 (Prp4 family U4/U5/U6 small nuclear ribonucleoprotein complex subunit)
- smd3 (Sm snRNP core protein Smd3)
- sap10 (splicing factor 3B)
- prp38 (U4/U5/U6 small nuclear ribonucleoprotein complex subunit PRP38)
- smg1 (Sm snRNP core protein Smg1)
- ini1 (RING finger-like protein Ini1)

Identifier: GO:0071011
Parent terms: is a spliceosomal complex
Child terms with annotated genes: U2-type precatalytic spliceosome (1)
